Organism: Mus musculus (genes given as human orthologs)
Source: Harmonizome dataset MPO Gene-Phenotype Associations
Set type: phenotype
Association: gene-phenotype associations from phenotyping studies of knockout mice
Measurement: association by various assays depending on phenotype

Genes (16):
- CCR1 (C-C motif chemokine receptor 1)
- ZFPM1 (zinc finger protein, FOG family member 1)
- TNF (tumor necrosis factor)
- PGLYRP2 (peptidoglycan recognition protein 2)
- PTPN6 (protein tyrosine phosphatase non-receptor type 6)
- ZC3H12A (zinc finger CCCH-type containing 12A)
- ACKR4 (atypical chemokine receptor 4)
- CXCL6 (C-X-C motif chemokine ligand 6)
- LYN (LYN proto-oncogene, Src family tyrosine kinase)
- SELENOK (selenoprotein K)
- CD44 (CD44 molecule (IN blood group))
- NLRP3 (NLR family pyrin domain containing 3)
- IFNGR1 (interferon gamma receptor 1)
- MPL (MPL proto-oncogene, thrombopoietin receptor)
- GPR21 (G protein-coupled receptor 21)
- ACKR1 (atypical chemokine receptor 1 (Duffy blood group))

Set: abnormal circulating chemokine level
deviation from the normal levels of any of the class of pro-inflammatory cytokines that attract and activate leukocytes in the circulation (Mammalian Phenotype Ontology, MP_0010209)
Link: http://www.informatics.jax.org/searches/Phat.cgi?id=MP:0010209
